Organism: Homo sapiens
Source: Enrichr library Rare Diseases AutoRIF ARCHS4 Predictions
Set type: genes associated with a disease
Resource: https://amp.pharm.mssm.edu/geneshot/

Genes (200):
TRIM28, MXRA8, HDLBP, LSS, SDF4, LAMP1, CCDC71, TRIO, FADS2, TMEM127, SRCAP, KIRREL1, NAGLU, SH3PXD2B, MMP14, MYH9, FLII, COL6A1, ARAP3, TM9SF3, NUMA1, SCAF1, TLN1, ATXN7L3, LASP1,
GPR176, HNRNPL, USP19, WDFY3, ANKRD52, U2AF2, SLC38A10, CD276, HMGXB3, MAML1, PRPF8, ALPG, PTBP1, MARK2, PACSIN2, CDC42BPB, ATP8B2, SCRIB, GANAB, GATAD2A, TBC1D9B, CCAR2, MRC2, NOP9, VASN,
TMEM184B, TPCN1, MAN1B1, CHPF2, VCP, RRBP1, IPMK, ADGRA2, BAX, ARHGEF40, TRAM2, KHSRP, ARHGEF11, SURF4, SLC39A7, PLCB3, PBX2, SH3BP5L, BLTP2, ICMT, WWC2, ZC3H7B, IGF2R, SEPTIN9, H6PD,
SLC12A4, TFE3, KDM3B, TAOK2, ANXA6, ERGIC1, TKT, PNPLA6, TBC1D2B, PTK7, SGSH, PLXNB2, LRP1, MGAT1, FSTL1, NFE2L1, ZNF646, CSNK1G2, MLEC, SLC4A2, CYFIP1, EEF2, ERF, CTDSP2, TIMP2,
SNX33, PRRC2A, PXDN, AMDHD2, KDM5C, LAMC1, SELENON, ISY1-RAB43, SERPINH1, GAK, LRP10, INTS1, MAN2B1, CDC50A, TSPAN4, TTYH3, SUPT6H, PRR12, SREBF2, MEGF8, ACTN1, CD81, EXOC7, LONP1, ZYX,
GCN1, MOGS, FKBP10, DLST, CARM1, CANT1, MYO9B, INPPL1, CNOT12, FRMD6, HEG1, RAD23B, LAMB2, PLOD1, VCL, NOTCH2, HTT, SBF1, GNS, COL6A2, EFEMP2, GNAI2, MME, TRRAP, ZSWIM8,
DAG1, CLIC4, SEC24C, NEK7, RAB35, ZDHHC5, WDR1, CLPTM1, PCNX3, ANAPC2, FLNA, ARHGEF18, SH3PXD2A, EIF4G1, MFGE8, UBA1, AP1B1, PHRF1, RNF40, DAPK3, AP3D1, DDB1, FBN1, CITED2, CIC,
HUWE1, SLC6A6, PTPN23, MYO1C, MGAT4B, SKIC2, NDST1, ZBED10P, ABL1, NACC1, GTF3C1, CKAP4, NUCB1, SEC61A1, SMG5, GAS6, COL18A1, SNX18, UPF1, DDR2, SLC36A1, TBCD, NCOR2, WDR81, ITGB5

Gene set: Chondrodystrophy
